# response to interleukin-11

Organism: Homo sapiens
Source: Gene Ontology annotations
Aspect: biological process
Evidence codes: IEA electronic annotation; ISS sequence or structural similarity

Any process that results in a change in state or activity of a cell or an organism (in terms of movement, secretion, enzyme production, gene expression, etc.) as a result of an interleukin-11 stimulus.

Genes annotated directly (1):
- CITED1 (Cbp/p300 interacting transactivator with ED-rich tail 1): involved in, ISS; IEA

Further genes annotated to more specific terms (1):
SBNO2

Identifier: GO:0071105
Synonyms: response to IL-11
Parent terms: is a response to cytokine
Child terms with annotated genes: cellular response to interleukin-11 (1)
